Organism: Homo sapiens
Source: ChEA3 tissue library, lymphatic
Content: genes co-expressed with the factor in samples of this tissue

Co-expressed genes (300):
CADPS2, SPTBN1, RBM17P2, CALCRL, RASGRP3, FZD4, SHE, GCOM1, PREX2, KBTBD11, PAFAH1B2, RP5-972B16.2, HECTD1, NFIB, GCNT2, TMEFF1, IL6ST, ARHGEF12, TLL1, FAT4, SH3TC2, PIEZO2, SMYD2, THSD7A, PALD1,
AC073109.2, ARL5A, LAMA4, DOCK9, HEY1, KDR, GALNT18, PHACTR2, YY1P1, UTRN, TXNDC5, TFPI, TNPO1, AFAP1L1, ITGB3, ACVRL1, PECAM1, CTNNB1, ST6GALNAC3, ZYG11B, P4HA3, ELAPOR2, AC003080.4, RNF133, GCNT2P1,
PPFIBP1, EPHB4, PTGFRN, SEMA3A, RNF152, TM4SF18, GJA1, CNN3, SH3BGRL2, ARHGAP29, GNAT3, HECW2, CNTNAP3, ABCG1, NALCN, ANO2, ANGPT2, MYH10, LRP6, ARL15, MOV10L1, NBAS, USP13, YES1, IL7,
COL4A1, TRPC6, KCTD20, THBS1, PRXL2A, RELL1, LRCH2, TMOD2, PPEF2, RP11-430H12.2, DDB1, DOCK4, TSPAN12, CYP26C1, MMRN1, GXYLT1P3, PGM2L1, RNF148, FLT4, SULT1C4, RPL12P24, CYP2AC1P, CTC-470E21.1, TIE1, RBM17P3,
THAP12P7, SNRPBP1, CYP51A1P3, MCTP1, MPDZ, MFAP3, GNG11, ADAMTS6, NOX4, AGPS, PKHD1L1, GIMAP8, RP11-21G15.1, RP11-365D23.4, SEC23A, HSPD1P16, CRISP2, STARD7, SPHK1, TMX2P1, TBC1D8, MACF1, MID2, GNS, SLC9D1,
KCNIP1, CCDC71L, RP11-250H24.6, PTCHD4, UNGP3, RP11-403D15.1, CNTNAP3P2, DLL4, MAGI1, RAB43P1, ATL3, CNTNAP3B, ZNF521, TEK, BCAT1, LYVE1, CH17-296N19.1, CYCSP26, SMAD9, LRRC1, GJD3, RP11-15J10.8, AC073621.2, SPTAN1, SRGAP2D,
CRK, MRC1, RIN2, ABCA4, KCTD12, PLSCR4, AKAP12, PDE8A, RP11-1021N1.1, PTK2, VAV3, POFUT4, FZD9, AC112198.1, LAYN, CTNNA1, STON2, KLHL4, DPY19L1, SOCS6, PGAP4, PCDHGB4, ARHGAP18, PAWR, RELN,
SMAD6, PROX1, RP11-419L20.2, PTPN14, N4BP3, TAL1, EDNRB, ZC3H12C, VWF, BX842568.4, RAP2A, H4C16, ATP5PDP3, SLC35F5, CRIM1, KALRN, ANKRD50, RP11-179D22.1, RPL17P17, RP11-43P8.2, ROCK2, TMEM235, CASP12, EFNA5, FKBP9,
SHROOM4, TNFRSF11A, FAM106DP, DESI2, DIPK2B, WDR36, TGFBRAP1, ITGA2, NUAK1, GPR137C, SLC1A6, AC005086.3, SACS, BACE2, RP11-9G10.1, RP11-280O24.3, LIMS3, CLCN4, SKIDA1, UACA, NECTIN3, MAPK12, ID1, RP11-861L17.2, RP11-235P11.1,
SCN5A, FBXO39, ALDH1A1, RAPGEF2, MID1, CTB-159G17.4, FAM171B, ZNF697, ACE, AFDN, RP11-864I4.1, SLC5A4, NALF1, RP11-1029M24.4, RP11-162P23.2, GMCL1P2, CLDN5, PLLP, L3MBTL3, CCDC50, ATP11C, NRP2, CTDSPL, FAM174B, B3GLCT,
QRICH2, BTBD3, RP11-554D15.2, ATF6, DYRK3, ARHGAP23P1, CARD6, RNF217, PPM1F, RP11-731D1.1, NUTF2P5, RP11-390P2.2, CTD-2372A4.1, CFAP58, ADAM17, RP11-109L13.5, PPP1R1AP1, COL4A2, ZFYVE9, HERC1, RP11-1060J15.5, DLG1, AC104650.1, DENND2C, RPL35AP22,
RP11-560O20.1, IGKV1OR-2, ARHGAP21, WASHC4, BMP6, RP11-745A24.1, NXN, ABCB10P4, EIF1AD, EIF4B, MYO1B, DNAJC13, CYFIP1, RP11-45H22.2, GALNT1, CDH13, CDH5, BMP2, RP11-731D1.3, DCHS2, LDB2, MTR, TMEM65, EXOC6, RP11-299L17.1

Transcription factor: TCF4 (transcription factor 4)
